GO term: DNA damage tolerance
Species: Xenopus tropicalis
Database: Gene Ontology annotations
Description: A process that promotes the bypass of single-stranded DNA lesions encountered by DNA polymerases during DNA replication, thereby preventing replication fork stalling and allowing completion of DNA replication without removing the damage.
Identifier: GO:0006301
Synonyms: postreplication DNA repair; postreplication repair
Parent terms: is a DNA metabolic process; is a DNA damage response; part of DNA replication
Child terms with annotated genes: translesion synthesis (12)
Aspect: biological process
Evidence codes: IBA biological aspect of ancestor; IEA electronic annotation

Genes annotated directly (3):
- rad18 (RAD18, E3 ubiquitin protein ligase): acts upstream of or within, IEA | involved in, IBA
- ube2n (ubiquitin conjugating enzyme E2 N): involved in, IBA
- polh (polymerase (DNA directed), eta): acts upstream of or within, IEA

Further genes annotated to more specific terms (11):
- vcp (valosin containing protein)
- sprtn (SprT-like N-terminal domain)
- dtl (denticleless E3 ubiquitin protein ligase homolog)
- polk (polymerase (DNA directed) kappa)
- poli (polymerase (DNA directed) iota)
- pclaf (PCNA clamp associated factor)
- primpol (primase and DNA directed polymerase)
- pole2 (polymerase (DNA directed), epsilon 2, accessory subunit)
- poldip2 (polymerase (DNA-directed), delta interacting protein 2)
- rev1 (REV1, DNA directed polymerase)
- rev3l (REV3 like, DNA directed polymerase zeta catalytic subunit)
